Gene list: male meiotic nuclear division
Species: Danio rerio
Database: FishEnrichr library Phenotype GeneRIF Predicted zscore
Set type: genes predicted for the term from their co-expression with genes already linked to it

Genes (81):
- drc4 (dynein regulatory complex subunit 4)
- cetn4 (centrin 4)
- dla (deltaA)
- racgap1 (Rac GTPase activating protein 1)
- dbx1b (developing brain homeobox 1b)
- pgr (progesterone receptor)
- cdkl1 (cyclin dependent kinase like 1 (CDC2 related kinase))
- casp2 (caspase 2, apoptosis-related cysteine peptidase)
- nr2f1a (nuclear receptor subfamily 2, group F, member 1a)
- cep72 (centrosomal protein 72)
- aldh1a2 (aldehyde dehydrogenase 1 family, member A2)
- oc90 (otoconin 90)
- tfap2a (transcription factor AP-2 alpha)
- ruvbl2 (RuvB-like AAA ATPase 2)
- piwil1 (piwi-like RNA-mediated gene silencing 1)
- esco2 (establishment of sister chromatid cohesion N-acetyltransferase 2)
- hmx1 (H6 family homeobox 1)
- ascl1b (achaete-scute family bHLH transcription factor 1b)
- hoxd4a (homeobox D4a)
- kdm1a (lysine demethylase 1a)
- ube2ia (ubiquitin-conjugating enzyme E2Ia)
- wls (Wnt ligand secretion mediator)
- dlx2a (distal-less homeobox 2a)
- nusap1 (nucleolar and spindle associated protein 1)
- dlx5a (distal-less homeobox 5a)
- foxj1a (forkhead box J1a)
- hells (helicase, lymphoid specific)
- dpy30 (dpy-30 histone methyltransferase complex regulatory subunit)
- cfap298 (cilia and flagella associated protein 298)
- aurkb (aurora kinase B)
- gbx2 (gastrulation brain homeobox 2)
- dmrt1 (doublesex and mab-3 related transcription factor 1)
- ube2ib (ubiquitin-conjugating enzyme E2Ib)
- ift88 (intraflagellar transport 88 homolog)
- mdka (midkine a)
- otpb (orthopedia homeobox b)
- eftud2 (elongation factor Tu GTP binding domain containing 2)
- tmem67 (transmembrane protein 67)
- ift56 (intraflagellar transport 56)
- cdk2 (cyclin dependent kinase 2)
- ahi1 (Abelson helper integration site 1)
- ascl1a (achaete-scute family bHLH transcription factor 1a)
- cdkn1ca (cyclin dependent kinase inhibitor 1Ca)
- slc2a10 (solute carrier family 2 member 10)
- pou3f2b (POU class 3 homeobox 2b)
- get1 (guided entry of tail-anchored proteins factor 1)
- kif17 (kinesin family member 17)
- sox11a (SRY-box transcription factor 11a)
- ttll3 (tubulin tyrosine ligase-like family, member 3)
- gar1 (GAR1 ribonucleoprotein)
- olig4 (oligodendrocyte transcription factor 4)
- selenoh (selenoprotein H)
- en2a (engrailed homeobox 2a)
- sfrp5 (secreted frizzled-related protein 5)
- elavl2 (ELAV like RNA binding protein 2)
- prdm12b (PR domain containing 12b)
- wnt3 (wingless-type MMTV integration site family, member 3)
- ncaph (non-SMC condensin I complex, subunit H)
- ebf3a (EBF transcription factor 3a)
- dcaf7 (ddb1 and cul4 associated factor 7)
- cfap53 (cilia and flagella associated protein 53)
- dnaaf4 (dynein axonemal assembly factor 4)
- neurog1 (neurogenin 1)
- gsdf (gonadal somatic cell derived factor)
- rnf213a (ring finger protein 213a)
- hmmr (hyaluronan mediated motility receptor)
- daw1 (dynein assembly factor with WD repeats 1)
- top2a (DNA topoisomerase II alpha)
- wnt2 (wingless-type MMTV integration site family member 2)
- her2 (hairy-related 2)
- dld (deltaD)
- nr2e1 (nuclear receptor subfamily 2, group E, member 1)
- nkx6-2 (NK6 homeobox 2)
- gap43 (growth associated protein 43)
- elocb (elongin C paralog b)
- ssrp1a (structure specific recognition protein 1a)
- ruvbl1 (RuvB-like AAA ATPase 1)
- sae1 (SUMO1 activating enzyme subunit 1)
- aspm (assembly factor for spindle microtubules)
- kif11 (kinesin family member 11)
- rpl36 (ribosomal protein L36)
